Organism: Homo sapiens
Source: Harmonizome dataset NURSA Protein Complexes
Set type: protein complex
Association: protein-protein complex associations by identification of protein in complex recovered using IP-MS
Measurement: protein complex by immuno-precipitation followed by mass spectrometry

Genes (62):
- ABCA2 (ATP binding cassette subfamily A member 2)
- ACTG1 (actin gamma 1)
- APOE (apolipoprotein E)
- CDC5L (cell division cycle 5 like)
- DCD (dermcidin)
- DDX17 (DEAD-box helicase 17)
- DDX21 (DExD-box helicase 21)
- DDX5 (DEAD-box helicase 5)
- EXOSC10 (exosome component 10)
- EXOSC4 (exosome component 4)
- FHL3 (four and a half LIM domains 3)
- GTF2I (general transcription factor IIi)
- H1-6 (H1.6 linker histone, cluster member)
- H2AC7 (H2A clustered histone 7)
- H2BC10 (H2B clustered histone 10)
- HNRNPK (heterogeneous nuclear ribonucleoprotein K)
- HNRNPM (heterogeneous nuclear ribonucleoprotein M)
- HNRNPR (heterogeneous nuclear ribonucleoprotein R)
- HNRNPU (heterogeneous nuclear ribonucleoprotein U)
- HSP90AA1 (heat shock protein 90 alpha family class A member 1)
- HSP90AB1 (heat shock protein 90 alpha family class B member 1)
- HSPA1B (heat shock protein family A (Hsp70) member 1B)
- HSPA2 (heat shock protein family A (Hsp70) member 2)
- HSPA5 (heat shock protein family A (Hsp70) member 5)
- HSPA6 (heat shock protein family A (Hsp70) member 6)
- HSPA8 (heat shock protein family A (Hsp70) member 8)
- IPO9 (importin 9)
- KHDRBS1 (KH RNA binding domain containing, signal transduction associated 1)
- KRAS (KRas proto-oncogene, GTPase)
- MAD1L1 (mitotic arrest deficient 1 like 1)
- NAP1L1 (nucleosome assembly protein 1 like 1)
- NAP1L4 (nucleosome assembly protein 1 like 4)
- NDRG1 (N-myc downstream regulated 1)
- NOP2 (NOP2 nucleolar protein)
- NUCLEOLIN (nucleolin multifunctional protein)
- NUMA1 (nuclear mitotic apparatus protein 1)
- PARP1 (poly(ADP-ribose) polymerase 1)
- PCBP1 (poly(rC) binding protein 1)
- PCBP2 (poly(rC) binding protein 2)
- PCBP3 (poly(rC) binding protein 3)
- POLDIP3 (DNA polymerase delta interacting protein 3)
- PPM1G (protein phosphatase, Mg2+/Mn2+ dependent 1G)
- RBM39 (RNA binding motif protein 39)
- RFC2 (replication factor C subunit 2)
- RPL10A (ribosomal protein L10a)
- RPS14 (ribosomal protein S14)
- RPS18 (ribosomal protein S18)
- RPS3 (ribosomal protein S3)
- RUVBL2 (RuvB like AAA ATPase 2)
- SYCP2L (synaptonemal complex protein 2 like)
- TARDBP (TAR DNA binding protein)
- TNN (tenascin N)
- TOP2A (DNA topoisomerase II alpha)
- TRIM39 (tripartite motif containing 39)
- TRIP13 (thyroid hormone receptor interactor 13)
- TUBB (tubulin beta class I)
- TUBB2A (tubulin beta 2A class IIa)
- TUBB4B (tubulin beta 4B class IVb)
- TUBB6 (tubulin beta 6 class V)
- U2AF1 (U2 small nuclear RNA auxiliary factor 1)
- UBQLN1 (ubiquilin 1)
- VIM (vimentin)

Gene set: BL552 (H2AFX)
